Organism: Homo sapiens
Source: ChEA3 tissue library, lung
Content: genes co-expressed with the factor in samples of this tissue

Co-expressed genes (300):
HYDIN2, BAZ2B, SZT2, PLEKHA5, DGKH, SHPRH, SETBP1, RP11-1023L17.1, KMT2C, HIVEP1, ZBTB37, AGO3, VPS13B, MBD5, TUT4, TET2, UBN2, AKAP9, MRTFB, REV3L, PTPRZ1, ABCA13, LPP, DMD, INTU,
MPV17L, IGF1, ADAM32, CMYA5, NOPCHAP1, TULP4, RP11-1023L17.2, ARID1B, ABCA6, CCDC144BP, REL, KIF26B, BPTF, NPIPB4, SCAF11, ZNF280D, DDHD1, ODF2L, PLA2R1, FBXO15, ZNF264, TIGD1, KANSL1L, ASPA, CCSER1,
FRK, SFT2D2, CHD9, ZNF736, SPTLC3, ALPK1, PGAP1, FER, ASH1L, PEAK1, SESN3, ANKRD36BP2, FSIP2, MAST4, XAF1, KIAA1328, ZNF506, MTRNR2L11, ZNF37BP, SPATA6L, KLF8, TTC6, CLN5, ZNF124, MYCBP2,
ELK4, HOOK3, RP11-484L7.2, CYP46A1, PUS7L, RYR3, XRN1, ZC3H6, ZNF91, ZNF562, DOP1A, RPAP2, ABCC9, CHD6, MGA, CACNA1C, KCNC4, AAK1, PDE4DIP, NFIB, ALMS1, CASP10, LRIG2, CFAP69, ASTN2,
FAM228B, CTD-2554C21.2, SRGAP3, AC024560.3, ZNF471, SACK1F, MXRA5, PHC3, ZSCAN30, ATP9B, TNRC6B, CNKSR3, MAB21L3, HLA-DQA1, ACOT11, ZNF532, ERVW-1, NPHP3, ZNF493, ADAMTSL3, MIPOL1, RP11-47I22.4, FAM241A, ABCA9, ATXN3,
CCDC30, STK3, SPG11, LARGE1, SDK1, KIAA0825, RP11-9J18.1, ZNF621, PLXDC2, ZNF814, PPP1R12B, RGMA, SMG1P1, APOL4, ZC3H11D, ZNF445, CFLAR, PPIAP10, TBCK, NFIA, ARHGAP28, HELB, TCF4, NEDD4, LCLAT1,
VPS13D, FCRL5, USF3, NBPF9, FRYL, LCOR, DISC1, FREM1, KPNA5, SULF1, ATP10B, RREB1, B4GALNT2, MDM4, ABCA5, GSTM2, HELZ, NFX1, PLEKHG1, ACAP2, CACNB4, AKAP6, ZNF292, TBC1D32, RP11-536C10.3,
NPIPB5, POLR2J3, SLC60A2, PLXDC1, BCAS3, TTC34, ZNF793, ZNF154, RALGAPA2, CCDC169, SBF2, MYLK3, CCDC125, CCDC171, S100PBP, GHR, SCD5, RASEF, EPB41L4A, LRCH3, HERC2P9, PGBD2, KRT15, EP300, ZNF529,
TBL1XR1, RPS6KA5, PGM5P2, PPIP5K2, C4BPB, KCNB1, PRRC2C, GK5, ZNF440, CNTNAP2, USP33, CSPG4P12, STK33, NAALADL2, CAPS2, PREX2, CCDC122, SPINK9, ZNF519, EFHC1, BRWD1, SRD5A1, C2CD3, RP11-749H20.3, SULT1B1,
TMEM212, EFCAB6, ZNF429, TEX9, SCART1, ZDHHC15, DYNAP, MTRFR, SNX29, ZNF224, RP11-453N18.1, OPHN1, ZNF423, RP11-124L9.1, UNC13C, CCDC162P, NEGR1, SERPINA10, TBC1D8B, CERS3, PHIP, ACSM2A, MCTP2, HMCN1, N4BP2L2,
WDPCP, TENM4, NXNL2, APOL6, ZNF83, CATSPER2, CYP3A5, AP002962.1, ALG10B, ATAD2B, ZNF667, CLASP2, ZNF571, ANKRD36, FAM227A, CYB5R4, TMC2, KATNAL2, UTRN, ZNF480, COL14A1, SPDYE16, TEX35, ROBO2, PRR14L,
CSRNP3, GTF2IP20, FGFR2, FNTA, NAPG, PATJ, ABAT, DNM1P47, FGF13, RP11-274B21.1, PGR, ZNF37A, ZNF431, PFN1P2, TPH2, COBLL1, CYB5R5, NIPBL, RUNX1, EFCAB3, KIAA1671, SSBP2, PIK3C3, FGGY, ZNF675

Transcription factor: TSHZ2 (teashirt zinc finger homeobox 2)
